GO term: dopaminergic neuron axon guidance
Species: Rattus norvegicus
Database: Gene Ontology annotations
Description: The chemotaxis process that directs the migration of an axon growth cone of a dopaminergic neuron to a specific target site in response to a combination of attractive and repulsive cues.
Identifier: GO:0036514
Synonyms: DA axon guidance; dopaminergic axon guidance; mdDA axon guidance
Parent terms: is a axon guidance
Child terms with annotated genes: chemoattraction of dopaminergic neuron axon (1); chemorepulsion of dopaminergic neuron axon (2)
Aspect: biological process
Evidence codes: IEA electronic annotation; ISO sequence orthology

Genes annotated directly (3):
- Celsr3 (cadherin, EGF LAG seven-pass G-type receptor 3): involved in, ISO
- Fzd3 (frizzled class receptor 3): involved in, IEA; ISO
- Vangl2 (VANGL planar cell polarity protein 2): involved in, IEA; ISO

Further genes annotated to more specific terms (3):
Wnt5a, Wnt7b, Ryk
